Organism: Homo sapiens
Source: DoRothEA, low-confidence levels D and E
Confidence scale: A (highest, curated) to E (lowest, predicted from motifs or co-expression)

Confidence E, positive mode of regulation (114):
SV2A, CTPS2, ZBED5, SEPSECS, ZNF224, CCDC9B, ZNF175, MMS19, ZNF302, NBPF12, NEIL1, RDH13, POC5, TTC21A, TTC13, MFSD8, ATP8B2, RCOR3, NUP43, RPS6KA6, PAN3, KIAA0753, ZNF226, CHKA, CDK5RAP1,
ZNF75A, TIA1, GTF3C2, ZNF19, ZNF44, ZNF606, DUOX1, ZNF585B, ORMDL1, ZFP30, ERCC5, ZNF662, C8orf44, ZNF107, ZNF446, ARHGEF1, COA5, CCDC120, COL4A5, ZNF254, FCHSD1, ZNF84, ZNF43, ZNF554, ZNF251,
ZNF793, IFT140, CLCN2, NBPF11, ANKZF1, MAP3K12, ZNF605, NAT14, VN1R1, ZNF594, SEMA4D, NPTXR, SRSF11, LDB1, ZNF69, ZNF33A, ZNF700, STXBP4, CCDC14, TRAPPC2, ZNF211, NR2C1, BCLAF3, UHRF2, METTL3,
RELCH, ZNF791, ZNF440, ZNF763, ITGB4, INTS6L, APH1B, CNTRL, PARD6B, YWHAG, DLG3, ETAA1, STK31, CENATAC, ZNF461, ZMYM1, IFT80, S100PBP, VPS54, PSME3IP1, MBTD1, ZNF682, GTF2IRD2, GPR61, CTDSPL,
POLI, ZNF652, CELSR1, KLHL42, ZNF75D, IL16, ANKRD13A, COL4A3, RCAN3, FAM111A, TMEM67, ATXN3, ARHGEF37, SLC35A1

Transcription factor: ZNF439 (zinc finger protein 439)
